GO term: mitochondrial respirasome assembly
Species: Sus scrofa
Database: Gene Ontology annotations
Description: The aggregation, arrangement and bonding together of respiratory enzyme complexes I, III and IV of the mitochondrial inner membrane to form a large supercomplex.
Identifier: GO:0097250
Synonyms: mitochondrial respiratory chain supercomplex assembly; mitochondrial respiratory supercomplex assembly
Parent terms: is a mitochondrion organization; is a mitochondrial respiratory chain complex assembly
Aspect: biological process
Evidence codes: IBA biological aspect of ancestor; IEA electronic annotation; ISS sequence or structural similarity

Genes annotated directly (4):
- COX7A1 (cytochrome c oxidase subunit 7A1): involved in, ISS
- RAB5IF (RAB5 interacting factor): involved in, IEA
- MTLN (mitoregulin): involved in, IEA
- STMP1 (short transmembrane mitochondrial protein 1): involved in, IEA

Genes annotated directly: involved in, IBA (4):
HIGD1A, HIGD2A, HIGD1B, HIGD1C
